NUDT18
Homo sapiens, miEAA, miRTarBase mature

microRNAs (14):
- hsa-miR-4469
- hsa-miR-6791-3p
- hsa-miR-4257
- hsa-miR-6849-3p
- hsa-miR-6836-3p
- hsa-miR-6829-3p
- hsa-miR-2682-3p
- hsa-miR-6877-3p
- hsa-miR-3194-5p
- hsa-miR-3152-5p
- hsa-miR-6847-5p
- hsa-miR-6778-3p
- hsa-miR-6781-3p
- hsa-miR-6819-3p
